# negative regulation of heart rate

Organism: Homo sapiens
Source: Gene Ontology annotations
Aspect: biological process
Evidence codes: IBA biological aspect of ancestor; IDA direct assay; IEA electronic annotation; IMP mutant phenotype; ISS sequence or structural similarity

Any process that stops, prevents or reduces the frequency or rate of heart contraction.

Genes annotated directly (8):
- AGTR2 (angiotensin II receptor type 2): involved in, ISS; IEA
- FKBP1B (FKBP prolyl isomerase 1B): involved in, ISS; IEA
- MIR26A1 (microRNA 26a-1): involved in, ISS
- PLN (phospholamban): involved in, IMP PMID:16432188; IBA
- RNLS (renalase, FAD dependent amine oxidase): involved in, IDA PMID:15841207
- SPTBN4 (spectrin beta, non-erythrocytic 4): acts upstream of or within, ISS
- SPX (spexin hormone): involved in, ISS
- SRI (sorcin): involved in, IMP PMID:12754254

Genes annotated directly: involved in, IEA (4):
- GJD3 (gap junction protein delta 3)
- NPFF (neuropeptide FF-amide peptide precursor)
- TAC1 (tachykinin precursor 1)
- TNF (tumor necrosis factor)

Identifier: GO:0010459
Parent terms: is a regulation of heart rate; is a negative regulation of heart contraction
